positive regulation of ubiquitin protein ligase activity
Candidozyma auris, Gene Ontology annotations

Any process that activates or increases the frequency, rate or extent of ubiquitin protein ligase activity.

Identifier: GO:1904668
Synonyms: positive regulation of protein ubiquitination activity; up regulation of protein ubiquitination activity; up regulation of ubiquitin ligase activity; up regulation of ubiquitin protein ligase activity; up-regulation of protein ubiquitination activity; up-regulation of ubiquitin ligase activity
Parent terms: is a positive regulation of ubiquitin-protein transferase activity; is a regulation of ubiquitin protein ligase activity
Aspect: biological process
Evidence codes: IEA electronic annotation

Genes annotated directly (3):
- B9J08_000372: acts upstream of or within, IEA
- B9J08_001647: acts upstream of or within, IEA
- B9J08_004370: acts upstream of or within, IEA
